Organism: Homo sapiens
Source: Harmonizome dataset PFOCR Pathway Figure Associations 2023
Set type: pathway

Genes (7):
BAD, FLCN, FNIP1, FNIP2, PTEN, TSC1, TSC2

Gene set: PMC3003336__F4
FLCN pathway (Pathway Figure Optical Character Recognition, )
Study: PMC3003336
Link: https://pfocr.wikipathways.org/figures/PMC3003336__F4.html
